Transcription factor: ZSCAN25 (zinc finger and SCAN domain containing 25)
Species: Homo sapiens
Database: ChEA3 tissue library, lung
Content: genes co-expressed with the factor in samples of this tissue

Co-expressed genes (300):
ACTL11P, YBX1P3, RBMX2P3, TNPO3, HNRNPA1P67, ADRA1A, RP11-310N16.1, PTP4A2, CDK5RAP1, LCA5L, CASP16P, JRK, RP11-96C23.11, LYPD5, TCHP, FKBP14, VDAC1P4, RP11-481K16.2, RPL23AP2, KLHL27, C8orf48, SPRYD7, FAM209B, MAGI2, KLK2,
TVP23C, SYTL4, OLA1P3, RP11-64B16.2, AGAP12P, ATP1B4, CAMKMT, FTLP6, SGTB, ZGRF1, RPL23AP57, RP11-624J6.2, PIF1, LRRC49, CSNK1E, AIRIM, MTATP6P27, FAAP20, FAM161B, ZRANB3, A4GALT, MRI1, ZFP14, RP3-340B19.2, KLHL20,
RP11-208P4.1, ZNF230, LA16C-431H6.6, RNASEH1, E2F2, NFYC, AC019109.1, FAAP24, OLFM2, DIS3L, USP9YP4, SCRG1, POU6F1, CDON, C1orf167, CRYGS, EIF1, MSI1, PHOX2A, RP11-809N15.3, GOLGA8R, AC092933.4, CSPG4P12, UBAP2, SMARCAL1,
PANO1, LCN15, RP5-961K14.2, LYRM7, RP11-124D2.7, RPS13P2, ACSM2B, FAM186A, ZNF549, RPS11P6, BDH1, ZBTB3, RP11-77H9.1, TRABD2A, TMEM78, TARS3, APC2, MAP3K13, LINC00933, HSPE1P10, FRRS1L, ZNF90, SLC35F5, TOP6BL, GALNT9,
HNRNPR, VPS33A, CEACAM8, ZNF557, RP11-15G8.1, KLHL26, RDH13, RP11-80H18.3, PDE1B, TVP23B, TMEM266, SLC26A8, PPP1R37, CCDC171, RP11-234A1.1, SERBP1P5, LLPH, GPR37L1, MTO1, PRR13P5, RAD9A, KIN, RP11-567M21.3, WDR7, MYOZ3,
DUSP28, CLNK, AC016549.1, SNUPN, BST1, FGF13, NKIRAS1, GMCL1, CA5A, POU5F1B, FBXO31, L3MBTL2, CENPK, ELF2, SLC36A3, KHDC1, ZNF234, PRR3, ATAD5, SLC52A1, C8orf58, CEP104, RP11-480I12.9, RILPL1, PGA3,
OGG1, PHLPP2, FAM78A, TMEM145, VDAC3, C3orf62, RIT1, NKIRAS2, KYAT1, CCDC62, ZNF808, TMPRSS11BNL, ZSCAN12, PRDM15, GALK1, CERS5, ZNF622, ZNF433, ACAD8, BCORP1, LCN12, PRKX, DIPK1A, HEATR3, ZNF785,
CTD-2521M24.4, RP11-111H13.1, SLC2A5, MMP24OS, METTL22, ZNF526, ATP1B3, DNAJC24, ZNF568, ZC3H12B, SFXN2, ATP5MF, FCF1, TMEM68, EDRF1, ZNF431, NOS1, MTPAP, DNAI4, CARF, RPAIN, SLC23A3, ZNF850, ZNF667, SRSF12,
RP11-231P20.6, EMC3-AS1, ZNF8, RP4-701O16.5, YAF2, COX20, ANKRD16, ZNF275, AC156455.2, TPRX1, APOBEC3D, CLDN16, TBCCD1, RNF125, GATAD1, PIGP, PCLAF, KIAA0586, TRIM27, GLCCI1, SMIM8, ZNF766, OSGEP, MRPL46, TSLIG3C,
DNAJB5P1, SLC6A20, ZBED11, ATP5F1AP2, ACTG1P9, ZNF713, LRCH3, ZNF788P, ZNF419, EPC1, LGSN, CCDC150, DET1, PRICKLE3, ZBTB25, GREB1, ABCC6, RP11-592P9.3, RPL15P3, SPIB, ZNF525, AACS, AGAP9, WFDC1, ARSG,
HAMP, LRRC37A2, LAX1, L3MBTL4, INPP5B, EIF2B4, CDK11A, ZNF793, PLA2G6, WDR55, ZYG11A, ZNF345, RP11-572M11.2, NLRP8, AC007390.4, RP13-24G8.2, CTD-2062A1.2, XKR4, RP13-210D15.1, RP11-451G4.2, NARF, AC074338.5, PRKN, AC096649.1, PUS1,
EXOC3L2, ZNF506, RPS6KL1, MSH5, NGRN, CTC-661I16.2, COX7B, RP11-454F8.2, HIGD1AP1, NDUFB1P1, ZNF101, C9orf78, AC025750.7, CTRL, FTLP2, PCDHGA6, TRAJ34, SMIM14, HOOK3, NRDE2, VDAC1P8, CEP78, RPS2P39, RUFY3, CCDC144BP
